# Fracture of humerus

Organism: Homo sapiens
Source: Enrichr library PheWeb 2019
Set type: genes mapped to variants associated with a trait
Resource: http://pheweb.sph.umich.edu/

Genes (19):
- BFSP2 (beaded filament structural protein 2)
- FAM182B (family with sequence similarity 182 member B)
- GALNT15 (polypeptide N-acetylgalactosaminyltransferase 15)
- ITPR1 (inositol 1,4,5-trisphosphate receptor type 1)
- KDM4C (lysine demethylase 4C)
- LOXL1 (lysyl oxidase like 1)
- MUCL1 (mucin like 1)
- NRG1 (neuregulin 1)
- OR56A1 (olfactory receptor family 56 subfamily A member 1)
- PCDH9 (protocadherin 9)
- PRDM1 (PR/SET domain 1)
- PTPRD (protein tyrosine phosphatase receptor type D)
- RALYL (RALY RNA binding protein like)
- RBMS3 (RNA binding motif single stranded interacting protein 3)
- RGN (regucalcin)
- RP11-116D17.1
- SS18L1 (SS18L1 subunit of BAF chromatin remodeling complex)
- TBC1D23 (TBC1 domain family member 23)
- WIPF1 (WAS/WASL interacting protein family member 1)
